Set: Esophagus - Mucosa Male 20-29
Species: Homo sapiens
Database: Enrichr library GTEx Tissues V8 2023
Set type: genes expressed above or below average in a tissue or tissue sample
Resource: https://gtexportal.org/home/

Up-regulated or higher (100):
PRSS22, CSTA, SPRR1B, FGFBP1, CRABP2, SERPINB2, IL36A, ECM1, TACSTD2, KLK10, S100A14, SMAGP, RABGGTA, KRT4, TMEM40, TMPRSS11E, SAMD9, PAX9, KRT6B, TMPRSS11A, FUT6, TXN, TMPRSS4, TMPRSS11D, DEFB104B,
TMPRSS11B, LY6D, PRSS27, ZDHHC13, KLK12, A2ML1, LYPD2, TGM3, RNF223, GPR78, MUC21, SACK1A, PGM2, CAPN14, MALL, EMP1, S100A2, ADGRF1, CIMAP2, ZNF185, GJB6, CLCA2, SERPINB13, UGT1A7, TRIM16,
ADH7, EPGN, AQP3, SFN, FAM135A, IL1RN, CSTB, TGM1, TXNDC17, TMPRSS11F, NMU, PPL, GJB2, S100A8, SPINK5, EHF, RHCG, ANXA1, KRT6A, MAB21L3, KRT13, S100A16, RAET1G, DSG3, SPRR1A,
VSIG10L, RAET1E, SPRR3, KLK13, SCEL, SERPINB3, DYNAP, ERO1A, CAPN1, CYSRT1, FABP5, MPZL2, RAET1L, DSC2, GRHL3, SPRR2A, SPRR2D, EPHA2, OTOP3, GBP6, EPHA1, RAB10, PITX1, FUT3, TTC22
